Organism: Homo sapiens
Source: ChIP-Atlas target genes
Method: ChIP-seq peaks within 1 kb of the transcription start site, averaged over public experiments; at most 1,000 genes are listed

Genes ranked by mean peak score (1000):
LAPTM5 BPI H6PD RNF149 LST1 FLOT1 CD38 PTK2 TNFRSF14 SMG6 SPATC1 COXFA4 CTTN ALOX5AP TBL1X NADK HELZ2 TYROBP ARHGAP4 USP3 GBA1 C3orf86P PLEK RPS6KA1 TREM1
ABCG1 MS4A3 IL16 TM6SF1 EXOSC4 ARHGEF18 NIBAN3 WDR74 NDFIP2 CAMP PPCDC RAB37 MAP1LC3B2 SLC35E2B P2RX1 PAFAH2 IGFBP7 FGR DBNDD1 CPXM1 SIRT4 SLC67A1 CYB561 CCM2 ARHGAP25
NUDT7 NBEAL2 TANK RUNX1 MCC NLRP3 KMT2A C16orf54 SEPTIN9 ATP2A3 ANKRD13D TACC1 WASHC2C APBB1IP EIF2D DHRS3 ANPEP MPG SLC26A11 SGSH THUMPD3 AIM2 GFOD1 CD1A ERLIN2
MDM4 LTB4R TES RAB27B STXBP5 MRPL34 ICAM1 LAX1 MCMBP LAIR1 LUZP1 MAP3K9 CALR FGFR1 ARID5A CXCR3 WASHC2A SLC35E2A SIRPB2 HHEX STING1 MILR1 DENND2D APOBR ULK4
SH3BP2 DENND4B TRAF3IP3 RFFL S100A9 EHD1 CCDC59 TRPM2 GTF3C3 LBR F2RL3 LAMB3 SLC2A5 PRKCD TMEM242 ITGAL LAMP1 RAB11FIP1 MYO1F SF3A3 NOC4L DDX51 TLR9 RGS18 GHRL
ZNF124 PPP1R16B SDE2 ARSG PHAF1 INTS12 GSTCD AIF1 TBL3 STX16 COMMD4 SPN FIGNL2 S100A2 RPS7 CDK12 POR RASAL3 STYK1 EVPLL SIGLECL1 CD244 POLG SMG8 ZCCHC24
UNC13D ARHGAP30 SIRPB1 HAL ITGA4 SASH1 IL1RN MAFG CYP21A2 HES1 SLC22A4 LGALS12 IL18RAP PIK3CG TRIAP1 ELOVL3 FLI1 TRIP4 CBFA2T3 NDUFS3 KBTBD4 STAT1 NCF2 CDIPT STK40
IQCH AAGAB MED23 TGM6 GNB2 RFX8 AOAH MS4A7 CDK5RAP1 ZBTB40 POLDIP3 ODAD1 STX18 ICAM4 DMAP1 DYNLT4 BTBD19 SPRED2 SMARCD2 PLAUR BEST1 USP30 NME1-NME2 NME1 GPR141
S100A12 NUF2 GTF2H2 LONRF3 NAPSA DPY19L4 MRPS31 MRPL21 IGHMBP2 SIPA1 TSR3 GNPTG TBC1D19 MAP4K5 ATL1 TOMM6 SSBP1 C12orf57 MAD2L1BP PEX3 ADAT2 HEXB ITGB2 NFKBIA ZNF76
RPL24 RAP1GAP2 PTPN22 GPR132 CCL4L2 MRTFA MVB12A BST2 SMG5 PPFIBP2 NINJ2 TACO1 SLC22A16 NCF1 LRMDA ADGRE2 UBALD2 SLPI TOR1AIP1 ABCA13 SLC24A1 INTS14 PHLDB1 OGA CMKLR2
C1RL FRA10AC1 PTPN12 RMND1 DCPH1 OSM KAZALD1 RBBP5 DSTYK GTF2H2C_2 ADPGK CST7 COPS7B DUSP6 MTIF2 CWC25 PARK7 AGTRAP KANSL3 CLDN12 MYO1G HBP1 AP4E1 MEF2C TMCO6
CSRNP1 NFX1 POLR2J3 GTF2H2C CARD8 SIN3B WAS PRDM10 MCTP1 SCNM1 LYSMD1 RGL4 TRABD CCDC149 ZCWPW2 AZI2 SPNS1 UQCRC2 C5AR2 PLCB2 MGAT1 IDH2 PRKCI TRAPPC5 IKZF1
PARVG MRPS18C HELQ SELENOH FKBP1A CTSZ ZGPAT ARFRP1 KNSTRN GBE1 RASSF5 MAN2C1 NAGPA RAD54L2 LILRA2 ATG101 TBPL1 LOC388282 YES1 RRM2B PPARG COMMD6 TPT1 NFKBID HCST
MTF2 TRIM38 MTMR14 CSNK2A1 AAR2 AVIL TEFM TRIB1 SYK POMP STOM PSMA1 CCAR2 BMS1 CNPY3 HEXA NOL4L MRPS11 MRPL46 DOK3 ZBTB45 RXRA TRIB3 NEURL2 CTSA
WDR36 TMEM41A LNPEP CXCR5 TRIM14 SLC15A3 DCP1A GPT2 NFE2L2 HNRNPA1L2 ASGR2 NR3C1 CYP51A1 FZD1 SMIM14 AKIRIN1 MFAP4 NDUFS7 WT1 SLC39A3 LRFN4 PHRF1 FRAT1 MYL12A IDH3B
YARS1 S100PBP IL3RA MRPS15 MAD1L1 RUBCNL MITD1 SLC1A4 LSG1 VAV1 SMAP2 RSU1 HK3 RAB3GAP1 PKN1 TMX4 RNASE2 ARHGAP45 HIF1AN SECISBP2L VPS33A UFSP2 RNASE6 MBNL1 KLHL20
MYO9B HAUS8 ATF3 HOXC5 CLIC1 LGALS2 CCL4 IQGAP2 EMC4 TPM3 RAC2 TMC8 TREML2 COMMD2 APRG1 CSK SEC22B GALK2 COPS2 STAT6 IPO4 NPAS4 RASSF2 SNX12 TXNDC11
RALGDS BIN2 PPP5D1P CALM3 UBOX5 FASTKD5 SPATA17 GRHL3 GPATCH2 USPL1 HMGB1 TFPT PRPF31 SLC17A5 LPXN SSH3 HSPE1-MOB4 HSPE1 HSPD1 KRI1 TOP3B SSNA1 ANAPC2 DENND6A CD164
CD163 ZNF627 PRKDC MCM4 PRSS57 ACOX2 CENPC DCAF10 MAGEF1 RAB43 CFP RFX7 POLR3B SLX9 PAXBP1 EVL UBE2F UCHL3 SEC14L1 RPL19 ATP2B4 EIF1AD BANF1 TPD52L2 NSA2
GFM2 BZW2 CCL3 ZCCHC3 ZCCHC4 DISC1 CYP4F3 INTS5 RDH5 ORAI3 IFNGR2 IL17RE NMNAT1 LZIC FADS3 ANXA2 OPA1 ADAR MADD WDR24 CALML4 ANKRD13A SLC1A5 SKIL ARMC5
NCF4 TAF15 ILKAP PI16 PIKFYVE INO80C TSLIG3B MAP2K3 KLHL6 GSTO1 BMF MIDEAS ZDHHC4 KIF3B PPP1R13L POLR1G ANKMY2 PALB2 DCTN5 LY6E GABPB1 ST3GAL6 FAM111A NEK6 AP3S2
RGS19 OPRL1 MDC1 ARHGAP24 COX16 CXXC1 GPATCH3 KCNAB2 KDM3B SUGCT MPLKIP SEC13 NDUFAF1 IFT52 SRSF10 CAP1 TIPE2 SNAP47 JMJD4 FANCD2 UQCC6 RPRD2 CD33 C3AR1 H4C3
UCHL5 RO60 SNRPB IFI16 DAXX SPNS3 ARHGAP15 GNAI3 SYPL1 MSL2 RAB4B RRN3 GET3 KDM1A TNRC18 SSBP2 PIGV TARDBP R3HCC1 KDELR1 TSFM CDON SLC7A11 TSPAN32 C11orf21
ZDHHC5 E2F4 SLC39A13 METTL9 VPS72 MYBPH LIMK1 PNRC2 RDH12 CNOT6 TLR1 PMVK ICAM3 PRDX6 PLEKHM3 DPP9 ATP2C1 IFNA2 DNMT1 HDAC1 GARS1 DRG2 FAM227B DTWD1 GALNT3
EED MRPS14 CPSF4L LCE3A ASB1 PSMF1 TBKBP1 SH2B1 NKAP TMEM138 CYB561A3 BHLHE40 WASF2 AARS2 SNRPB2 INKA2 DDX20 CUL2 ARIH2 ANKRD40 ALG10B USP15 BOD1L1 DNAJC2 RBM28
ARAP1 ADPRS TNFRSF10A SIGLEC6 CENPH U2SURP LRPPRC RETN KNL1 CCDC88A PFDN4 MRPL16 MRPL1 CD48 IL1RAP SDHAF3 CPSF1 OGT DBN1 DDX18 CFLAR MAGOH CST3 ASNSD1 ASDURF
PUS10 PEX13 FFAR2 ABCB6 IFITM2 HUS1 EIF3F WDFY4 RAB44 PRKAG1 DBI C2orf76 RACGAP1 NOTCH2NLC LSM5 MIA3 ITGAM SIAH1 JRK COX20 NDUFC2-KCTD14 NDUFC2 SLFN12L CTNNB1 YIPF2
TIMM29 DCSTAMP STK35 STEEP1 TCP11L2 RPL22 UBXN10 PLA2G2C HRH1 LIMD2 PRRG2 NOSIP MLLT11 CDC42SE1 SNAP29 PI4KA TFAP4 EXOC2 AQR PLAAT5 PDE4A DEF6 UBA1 PDCD4 RFX2
C8orf33 RAB7A NIBAN2 SLC16A6 LIMS1 MAPKAPK3 SH3TC1 USP49 GPSM3 CCNL1 VTA1 NMBR TIGD5 ITPRIP ITIH4 EEF1D POLE3 DOHH C9orf43 SNX1 PRPF3 NKG7 NDUFB7 SSU72 RASSF1
CCL24 BEGAIN LAS1L NOTCH2NLA ATP5MC3 UQCRH RLF LRRC41 VPS13D SF3B6 FAM228B SLC25A45 DOCK10 BTF3L4 AGXT TM7SF3 ZMPSTE24 PIK3R3 TAS1R1 NOL9 RBM42 GNAI2 UPF3A RASGRP2 TRMT6
MCM8 RASGRF1 SCAMP4 ELMO1 ADAT3 MRPL3 MTRF1 CRBN GPRC5C CENPE RGS14 RBAK-RBAKDN RBAK FADS2 FADS1 ALCAM MFSD2A IKBKG SAR1B IFRD1 CDCA7L RPL37 DRAP1 C11orf68 ANGEL1
TMEM248 MC1R TCF12 RASGRP4 FNTA WASHC5 NSMCE2 MARCHF6 DENND5A BCL2L13 CCDC9 PSD4 COPS4 TMEM69 H4C12 CSTA IRAG2 UPP1 TFRC PPARD HNMT FNDC11 TMEM230 RRP15 NBN
PLD3 MTMR9 GBGT1 C2CD5 TBC1D17 AKT1S1 PTPN7 NIP7 MRPL39 FCMR EIF3G COG8 TNFSF4 C14orf93 ALDH4A1 IL10RB CHI3L1 ALG10 S100A8 SNAPC3 OCSTAMP PPP6R1 H4C9 NUTM1 NOP10
MCUB SERPINB1 SKI RBM48 PEX1 INO80D PTPRE STOML2 UHRF2 MED4 LZTFL1 EEF1AKMT2 RPL22L1 H4C15 H4C14 INTS4 FCGRT SH2B2 GPAM FOXJ3 BLVRB TNFRSF10C TMEM154 INPP5D HOXA3
CAPS2 RSL24D1 MAF1 TTI2 DOCK8 PKNOX1 UBE2R2 RUVBL1 MTG1 CHCHD10 IFT38 TTC1 TOP2B TAF13 PEAK3 PCBP2 FLCN FCGR1A CCNC PPIL4 MLKL ZFAND3 ZER1 NRG4 ADORA2A
THAP1 RPL27 VIM PPIH NLRP12 GSN STAT3 CLTC RPL38 PIGL MCEMP1 KRAS DUS1L CD72 TTC4 SUSD1 NECAP2 FXYD2 PSIP1 ETV6 ALDH3B1 INTS1 FRAT2 CDYL CCL3L3
CCL3L1 PCYT1A ZNF787 CENPF POLR2J CASP8 DNAJB2 CELA2A ZC3HC1 PDE4D MARCHF2 DIPK2A TBC1D10C COG3 POMZP3 PACC1 FERMT3 PSMD3 EVI5 GYPC SMC3 RIN1 ADGRG3 DHRS9 H4C11
SREK1IP1 EIF4A1 CWC27 BCL2A1 NAA16 RPS6KC1 MBTPS2 AGTPBP1 TOMM22 NUDT15 SLCO4C1 GREB1 EIF3B ADGRE5 ANKRD28 TADA3 ARPC4-TTLL3 ARPC4 PRR19 PAFAH1B3 LANCL2 BNIP1 CTSC DNAJB12 EIF2B3
ANAPC5 RBM45 NGLY1 EIF2B5 CACNA2D4 ADCY7 PARL CRKL CLEC4E CARD9 MYO18A KRR1 DBP RHOH POM121 NOXA1 MOB4 TSG101 TMEM101 OGDH ARHGEF17 PSMG3 CCL5 MITF TUT1
ARL14EPL PIP4K2B VPS25 DCLRE1B AP4B1 PRDX1 MYL12B CISH TMBIM4 PPP3CB BCL6 LSP1 TRMT61B LATS1 IPO8 ZNF649 PIGBOS1 PIGB NDUFAF5 ESF1 NFKB2 MRPS23 ITGB3BP EFCAB7 NUDT17

Factor: JMJD1C (jumonji domain containing 1C)
